Transcription factor: WT1 (WT1 transcription factor)
Species: Homo sapiens
Database: ChEA3 tissue library, urinary
Content: genes co-expressed with the factor in samples of this tissue

Co-expressed genes (300):
GPC3, ITM2C, NREP, EMID1, DACH1, UNC5C, IL17RD, ROBO2, KLHL14, ZNF423, NR2F1, MEST, SMO, NR2F2, COL9A1, CACHD1, ADAMTS15, CPXM1, LYPD1, FOXC2, PKDCC, SSBP3, COL26A1, ALDH1A2, BMP7,
DOC2B, SCUBE3, RP11-366M4.14, TENM4, NCAM1, TRIL, NEO1, TEAD2, TCF21, CDH20, DGKK, MEX3A, CRB2, RTL5, EFNB3, DENND5B, WASF3, ITGA8, ADAMTS16, DNMT3A, NDN, SALL1, TIA1, LMX1B, CNTFR,
GPX7, BCL9, HOXD4, ZNF300, MDK, TRIB2, FBN3, ID4, ARGLU1, CLIP3, STMN1, SLC32A1, MAGED2, TMEM100, PTPRO, OPCML, EFS, HOXD10, ST8SIA2, EYA1, TMCC3, SULT1E1, DDAH2, MEIS1, MFAP2,
SLIT1, AC009336.19, COL2A1, CRIPTOP7, TGIF2, MAFB, CCDC8, ROR2, DNALI1, DPP10, C1QTNF3, PNMA8A, RCBTB2, ZNF618, PTK7, NTRK2, PCDHGC3, RNF144A, KDM2B, NOX3, ZNF362, CADM1, SPOCK2, TMEM178A, HOXA5,
PCDH18, BMPER, PNMA3, PAX2, HNRNPDL, TSPYL4, FZD1, PCDHB15, TSPOAP1, MARCKSL1, SEPTIN6, REC8, DPP6, UNCX, GPR173, AUTS2, IL11RA, SIX2, HOXA10, NNAT, PIP4K2B, KCNH2, TTC28, KIRREL2, RASSF10,
HEPH, SMAD9, COL13A1, DOK6, HOXD11, HOXC10, ATXN7L3B, SPSB4, CCDC88C, APLNR, ZBTB5, HOXA3, IP6K2, TMEM98, C1QTNF7, ZMYM3, PRDX3P3, NPHS1, ELFN1, UBE2E3, DACT2, B4GALNT4, HOXC4, BCL7A, AGTR2,
LRRTM1, SMARCE1, RIMBP2, C6orf118, MEOX1, DDN, FREM1, DCC, NOL4L, PTOV1, MAGED4B, SHISA3, CNTN5, TCF12, PLPPR3, ST6GALNAC3, ZNF84, HOXD9, GRIN2A, COL21A1, CXXC5, EFNB1, DCHS1, ZSCAN1, NES,
PLEKHG2, PIANP, NFATC4, LRRIQ1, FRAS1, GDF11, DCAF5, TEX26, PATZ1, LRRC4B, LRP4, ZNF521, C20orf96, NAALAD2, GUCY1B1, OR51A9P, MAGEL2, PDE6B, SIX5, HOXB5, FAM171A1, RSPO1, ZNF300P1, SOST, CLIC5,
EDNRA, FAM171A2, SRSF6, EMX2, EVL, PODXL, ECEL1, SMARCD3, TRABD2B, RP11-57G22.1, ZNF467, ZNF135, CXCL12, RP11-440D17.2, PRDM11, CRYGN, LRRC30, KAT6B, MMP23A, BACE1, SPTB, ARHGEF40, ELAVL4, FGFR2, UBTD2,
CFAP91, MEIS2, RBFOX2, WDR86, PRTG, ZNF516, TCF7L1, PABPN1, HOXB3, BTNL2, PLEKHG4B, DACH2, TRIM44, TEKT2, HOXC5, MXRA8, SOBP, CES5AP1, ING4, BOC, BAHCC1, ZNF827, PBX2, MYH10, SHC2,
SLC22A17, ZBTB46, SAMD11, CUL7, CDH11, HOXC6, SEMA3D, NAB2, MACROH2A2, NPHS2, TYRO3, NOVA1, GAS1, KBTBD11, C1QTNF4, COL9A2, PCDH15, ADGRL2, HOXB6, THSD7A, EPM2AIP1, KIF26B, DCHS2, ARNT2, SHROOM3,
DBN1, CTDSP2, GJA3, LHX1, GDNF, PTMS, EPB41L5, ZCCHC3, RAB34, LAMA1, ARHGAP33, NYNRIN, RTL6, KCNN1, ADGRA2, CFAP43, ZNF354C, ZFTA, LIM2, EFNB2, CCDC74B, BMF, ZSCAN18, ZBED3, RCOR2
